CIC (capicua transcriptional repressor)
Homo sapiens, ChEA3 tissue library, hematopoietic

Content: genes co-expressed with the factor in samples of this tissue

Co-expressed genes (300):
ANAPC2, PRR12, GRK2, DCAF15, FBRS, SBF1, SRRM2, SUN2, MYH9, CSNK1G2, TMEM259, MAPK8IP3, ERF, PPP1R9B, HNRNPUL1, ATXN2L, NEURL4, RP11-958N24.1, PPP6R1, KDM5C, REXO1, KMT2D, CLASRP, PRRC2A, PBX2,
INPPL1, SBNO2, INTS1, HNRNPL, MAZ, NCOR2, SF3A2, TSC22D4, LENG8, ARHGEF1, SCAF1, ARHGEF2, PLEKHM2, MTA1, NDOR1, NOP53, SEPTIN9, ZNF316, TELO2, MARK2, ARHGDIA, CLCN7, RASGRP2, PKD1P1, PPP1R12C,
RP11-1212A22.1, PCNX3, CICP14, PARP10, USF2, SNRNP70, FBXL19, PFKL, PNPLA2, ZNF598, SF1, KLF16, NUMA1, U2AF2, ZNF865, ATXN7L3, TLE5, FZR1, PKN1, UBALD1, FMNL1, LMF2, DNM2, LRCH4, BRD2,
AKT1, ABHD17A, POLR2A, FURIN, RALY, ARHGAP45, PIEZO1, RAPGEF1, ARHGAP4, ISY1-RAB43, ZDHHC8, FLNA, CNOT3, CHPF2, DGKZ, NELFB, CSK, CHD3, RASAL3, ARHGAP33, ZNF768, TNRC18, CTC-281F24.5, ZMIZ2, MAP7D1,
HDAC10, PPAN-P2RY11, GNB1, HNRNPUL2-BSCL2, RAB35, BAG6, ILF3, ACTN4, PREX1, APH1A, PLXNB2, CAPN15, DOT1L, RAB5C, KCNAB2, CEP131, ACIN1, TTYH3, LIMD2, MYO18A, ATN1, TNK2, H1-10, EHBP1L1, ACAP3,
SART1, CLSTN1, PHRF1, SH3BP5L, MYO9B, SENP3, SPI1, GNAI2, DDX39B, ARFGAP1, OGFR, USP19, CHMP4B, NBEAL2, MBD6, NOTCH1, SRCAP, TRAF7, PLXND1, TBC1D9B, KHSRP, INO80E, LSM14B, MEF2D, LTB4R2,
EEF2, NOP9, MGAT4B, MYO15B, KLF13, PPP1R18, GMIP, FBRSL1, GSK3A, PTBP1, WDTC1, EFHD2, EIF4H, PNPLA6, MTA2, RIN3, BTBD2, TGFB1, CLPTM1, CSNK1D, PTPN23, GRAMD4, ZNF777, FAM53B, SDF4,
ZYX, DLG4, ZC3H3, RAI1, ATP2A3, GNB2, SCRIB, JUNB, ELF4, RARA, MAFK, SCYL1, KIFC2, TLN1, LEMD2, CCAR2, ABHD16B, GRK6, SH3BP1, HSF1, YKT6, ZBTB7B, RNF166, DLST, UBTF,
NRROS, PLEC, HLA-B, MIDN, TP53I13, GANAB, ARL8A, TPT1, SPPL2B, HNRNPUL2, SRRT, HNRNPA0, ACADVL, HCFC1, STRN4, UPF1, CCDC188, MSN, RPL23AP42, MIB2, PCBP1, MLLT6, GRINA, ZBTB12, WASH5P,
MAP3K11, SF3A1, DAZAP1, HDGF, NSMF, ARHGEF18, MBOAT7, WAS, SYNGAP1, NACC1, DNAJB2, RP4-816N1.8, TEPSIN, TAOK2, ARAP1, MAPKAPK2, SIPA1, PITPNM1, NPEPL1, MXD4, CAPN1, RALGDS, IMPDH1, ZNF646, ATP2A2,
MAF1, LAMP1, PPP1R15A, POM121, TRIM28, TTC7A, LZTS2, AP1B1, RAVER1, WDR81, PACS1, AC000078.5, TNIP1, SREBF2, AC093162.5, RHOT2, TYK2, PRR7, AKAP17A, JUND, RP11-343C2.11, SUPT5H, FLII, RAB40C, CHERP,
SMG5, CDKN1B, SMARCB1, ZFAND3, DPP7, FSCN2, INPP5D, CYTH1, RELA, PPP6R2, CORO1A, CALM3, TRAPPC14, KMT2B, HNRNPK, ATP13A1, PACSIN2, PPP3R1, TGOLN2, KHNYN, ESRRA, DNAJC5, IER2, SEC16A, AP3D1
